Organism: Mus musculus
Source: miEAA, GO Annotations indirect mature

microRNAs (19):
mmu-miR-301a-3p, mmu-miR-130b-3p, mmu-miR-186-5p, mmu-miR-139-5p, mmu-miR-5135, mmu-miR-3075-5p, mmu-miR-693-3p, mmu-miR-338-3p, mmu-miR-721, mmu-miR-181a-5p, mmu-miR-301b-3p, mmu-miR-673-3p, mmu-miR-3082-5p, mmu-miR-706, mmu-miR-208a-5p, mmu-miR-130a-3p, mmu-miR-709, mmu-miR-665-3p, mmu-miR-3962

microRNA set: negative regulation of protein localization to cilium (GO:1903565)
